Disease: chromosome 1p36 deletion syndrome
Species: Xenopus tropicalis
Database: Alliance of Genome Resources disease annotations
Description: A chromosomal deletion syndrome that has material basis in by deletion of the chromosome 1p36 region and is characterized by severe intellectual disability, a small head, deep-set eyes with straight eyebrows, midface hypoplasia, a broad, flat nose, a pointed chin and low-set ears.
Identifier: DOID:0060410
Synonyms: 1p36.33 deletion; 1p36 deletion syndrome; chromosome 1, 1p36 deletion syndrome; chromosome 1p36 deletion syndrome, distal; deletion 1p36; monosomy 1p36
Parent terms: is a chromosomal deletion syndrome
Evidence codes: IEA electronic annotation

Associated genes (2):
- casz1 (castor zinc finger 1): implicated via orthology, IEA based on Casz1 (Mmu)
- kcnab2 (potassium channel, voltage gated subfamily A regulatory beta subunit 2): implicated via orthology, IEA based on Kcnab2 (Mmu)
